regulation of immune system process
Mus musculus, Gene Ontology annotations

Any process that modulates the frequency, rate, or extent of an immune system process.

Identifier: GO:0002682
Parent terms: is a regulation of biological process
Regulates: regulates immune system process
Child terms with annotated genes: regulation of antigen processing and presentation (23); regulation of tolerance induction (20); negative regulation of immune system process (595); positive regulation of immune system process (1166); regulation of leukocyte migration (246); regulation of leukocyte activation (613); regulation of immune effector process (452); regulation of mature B cell apoptotic process (5); regulation of mast cell apoptotic process (5); regulation of neutrophil apoptotic process (10); regulation of immune response (1108); regulation of activation-induced cell death of T cells (8); regulation of hemopoiesis (452)
Aspect: biological process
Further genes annotated only to more specific terms: 1721
Evidence codes: IBA biological aspect of ancestor; IEA electronic annotation; IMP mutant phenotype; ISO sequence orthology

Genes annotated directly (3):
- Ggt1 (gamma-glutamyltransferase 1): involved in, IMP PMID:12468440; IBA
- Siae (sialic acid acetylesterase): involved in, IEA; ISO
- Pip (prolactin induced protein): acts upstream of or within, IMP PMID:20052012 | involved in, IBA

Genes annotated directly: involved in, IBA (33):
- Bcl6b (B cell CLL/lymphoma 6, member B)
- Cd200r1l (CD200 receptor 1 like)
- Cd200r2 (Cd200 receptor 2)
- Patz1 (POZ (BTB) and AT hook containing zinc finger 1)
- Ceacam2 (CEA cell adhesion molecule 2)
- Zbtb24 (zinc finger and BTB domain containing 24)
- Zfp1006 (zinc finger protein 1006)
- Cd200r1 (CD200 receptor 1)
- Gm17067 (predicted gene 17067)
- Zbtb20 (zinc finger and BTB domain containing 20)
- Cd200r4 (CD200 receptor 4)
- Zbtb33 (zinc finger and BTB domain containing 33)
- Zbtb34 (zinc finger and BTB domain containing 34)
- Zfp3 (zinc finger protein 3)
- Psg22 (pregnancy-specific beta-1-glycoprotein 22)
- 5730507C01Rik (RIKEN cDNA 5730507C01 gene)
- Zbtb14 (zinc finger and BTB domain containing 14)
- Zbtb32 (zinc finger and BTB domain containing 32)
- Ceacam10 (CEA cell adhesion molecule 10)
- Zbtb49 (zinc finger and BTB domain containing 49)
- Ceacam20 (CEA cell adhesion molecule 20)
- Zbtb25 (zinc finger and BTB domain containing 25)
- Zbtb35 (zinc finger and BTB domain containing 35)
- Cd200r3 (CD200 receptor 3)
- Zbtb45 (zinc finger and BTB domain containing 45)
- Bcl6 (B cell leukemia/lymphoma 6)
- Mynn (myoneurin)
- Sva (seminal vesicle antigen)
- Zbtb6 (zinc finger and BTB domain containing 6)
- Zbtb12 (zinc finger and BTB domain containing 12)
- Zbtb1 (zinc finger and BTB domain containing 1)
- Sval2 (seminal vesicle antigen-like 2)
- Ceacam1 (CEA cell adhesion molecule 1)

Genes annotated directly: involved in, IEA (17):
Bank1, Casp8, Cd40lg, Clec2d, Clec2f, Clec2g, Clec2i, Dnaja3, Dusp10, Il2ra, Isg15, Orm1, Orm2, Orm3, Rab7b, Thy1, Tlr3
